Compound: carboplatin
Species: Homo sapiens
Database: DSigDB
Evidence: PubChem bioassay activity

Targets (6):
- KAT2A (lysine acetyltransferase 2A): Potency 19.9526 uM
- MAPT (microtubule associated protein tau): Potency 3.1623 uM; Potency 4.4668 uM
- NFE2L2 (NFE2 like bZIP transcription factor 2): Ratio Potency (uM) 20.3345 uM
- POLK (DNA polymerase kappa): Potency 22.3872 uM; Potency 8.9125 uM
- USP1 (ubiquitin specific peptidase 1): Potency 28.1838 uM
- VDR (vitamin D receptor): Potency 39.8107 uM
